PMC10313934-mmc4.xlsx-REACTOME PI3K AKT ACTIVATION-Symbol AKT1
Homo sapiens, Enrichr library Rummagene kinases

Study: PMC10313934
Set type: gene sets mined from supplementary tables of open-access papers
Resource: https://rummagene.com/

Genes (16):
- AKT3 (AKT serine/threonine kinase 3)
- CDKN1A (cyclin dependent kinase inhibitor 1A)
- CREB1 (cAMP responsive element binding protein 1)
- FOXO3 (forkhead box O3)
- IRS1 (insulin receptor substrate 1)
- MDM2 (MDM2 proto-oncogene)
- NR4A1 (nuclear receptor subfamily 4 group A member 1)
- PDPK1 (3-phosphoinositide dependent protein kinase 1)
- PDPK2P (3-phosphoinositide dependent protein kinase 2, pseudogene)
- PHLPP1 (PH domain and leucine rich repeat protein phosphatase 1)
- PIK3CB (phosphatidylinositol-4,5-bisphosphate 3-kinase catalytic subunit beta)
- PIK3R1 (phosphoinositide-3-kinase regulatory subunit 1)
- PTEN (phosphatase and tensin homolog)
- RICTOR (RPTOR independent companion of MTOR complex 2)
- THEM4 (thioesterase superfamily member 4)
- TRIB3 (tribbles pseudokinase 3)
